Set: Proteins Involved in Multiple Sclerosis
Species: Homo sapiens
Database: Enrichr library Elsevier Pathway Collection
Set type: genes taking part in a curated pathway
Resource: http://www.transgene.ru/disease-pathways/

Genes (54):
- BDNF (brain derived neurotrophic factor)
- CCL2 (C-C motif chemokine ligand 2)
- CCL3 (C-C motif chemokine ligand 3)
- CCL5 (C-C motif chemokine ligand 5)
- CCR2 (C-C motif chemokine receptor 2)
- CCR5 (C-C motif chemokine receptor 5)
- CD40 (CD40 molecule)
- CD40LG (CD40 ligand)
- CD80 (CD80 molecule)
- CNR1 (cannabinoid receptor 1)
- CRYAB (crystallin alpha B)
- CSF2 (colony stimulating factor 2)
- CTLA4 (cytotoxic T-lymphocyte associated protein 4)
- CXCL10 (C-X-C motif chemokine ligand 10)
- CXCR2 (C-X-C motif chemokine receptor 2)
- CXCR3 (C-X-C motif chemokine receptor 3)
- FAS (Fas cell surface death receptor)
- FASLG (Fas ligand)
- HLA-A (major histocompatibility complex, class I, A)
- HLA-DQB1 (major histocompatibility complex, class II, DQ beta 1)
- HLA-DRB1 (major histocompatibility complex, class II, DR beta 1)
- ICAM1 (intercellular adhesion molecule 1)
- IFNB1 (interferon beta 1)
- IFNG (interferon gamma)
- IL10 (interleukin 10)
- IL17A (interleukin 17A)
- IL18 (interleukin 18)
- IL1B (interleukin 1 beta)
- IL2 (interleukin 2)
- IL2RA (interleukin 2 receptor subunit alpha)
- IL4 (interleukin 4)
- IL6 (interleukin 6)
- ITGA4 (integrin subunit alpha 4)
- KLK6 (kallikrein related peptidase 6)
- LEP (leptin)
- LIF (LIF interleukin 6 family cytokine)
- LTA (lymphotoxin alpha)
- MBP (myelin basic protein)
- MIF (macrophage migration inhibitory factor)
- MMP9 (matrix metallopeptidase 9)
- MOG (myelin oligodendrocyte glycoprotein)
- MS4A1 (membrane spanning 4-domains A1)
- NOS2 (nitric oxide synthase 2)
- PLP1 (proteolipid protein 1)
- POMC (proopiomelanocortin)
- PTGS2 (prostaglandin-endoperoxide synthase 2)
- RTN4 (reticulon 4)
- SPP1 (secreted phosphoprotein 1)
- TGFB1 (transforming growth factor beta 1)
- TNF (tumor necrosis factor)
- TNFSF10 (TNF superfamily member 10)
- VDR (vitamin D receptor)
- VEGFA (vascular endothelial growth factor A)
- VIP (vasoactive intestinal peptide)
